# ipriflavone

Organism: Homo sapiens
Source: DSigDB
Evidence: ChEMBL activity

Targets (10):
- MAPK1 (mitogen-activated protein kinase 1): Potency 17782.8 nM
- NPC1 (NPC intracellular cholesterol transporter 1): Potency 794.3 nM; Potency 501.2 nM
- SENP6 (SUMO specific peptidase 6): IC50 57200.0 nM
- SMN1; SMN2: Potency 3162.3 nM
- SENP7 (SUMO specific peptidase 7): IC50 5350.0 nM
- STAT1 (signal transducer and activator of transcription 1): EC50 418.0 nM
- ATAD5 (ATPase family AAA domain containing 5): Potency 9200.0 nM
- RAB9A (RAB9A, member RAS oncogene family): Potency 446.7 nM; Potency 891.3 nM
- SENP8 (SUMO peptidase family member, NEDD8 specific): IC50 94800.0 nM
- HTT (huntingtin): Potency 1584.9 nM
